Organism: Danio rerio
Source: FishEnrichr library GO Biological Process 2018
Set type: genes annotated to a Gene Ontology biological process

Genes (10):
cap1, cap2, ghrh, gng7, gpr161b, mc4r, mrap2a, mrap2b, vip, vipb

Gene list: regulation of cAMP biosynthetic process (GO:0030817)
